GO term: RNA endonuclease activity
Species: Nakaseomyces glabratus CBS 138
Database: Gene Ontology annotations
Description: Catalysis of the cleavage of ester linkages within ribonucleic acid by creating internal breaks.
Identifier: GO:0004521
Synonyms: endoribonuclease activity
Parent terms: is a endonuclease activity; is a RNA nuclease activity
Child terms with annotated genes: RNA endonuclease activity producing 5'-phosphomonoesters, hydrolytic mechanism (7); ribonuclease T2 activity (1)
Aspect: molecular function
Evidence codes: IEA electronic annotation

Genes annotated directly (3):
- CAGL0G01991g: enables, IEA
- CAGL0I06457g: enables, IEA
- NUC1 (ribonuclease): enables, IEA

Further genes annotated to more specific terms (8):
CAGL0C01925g, CAGL0E03520g, CAGL0I09636g, CAGL0J04246g, CAGL0J06820g, CAGL0L05874g, CAGL0M07513g, RPR1
